Estrogen metabolism(Mus musculus)
Mus musculus (genes given as human orthologs), Harmonizome dataset WikiPathways Pathways 2014

Link: http://www.wikipathways.org/instance/WP1264_r79794
Set type: pathway

Genes (11):
GSTA5 UGT1A1 UGT1A3 COMT SULT1E1 CYP1A1 GSTM5 CYP1A2 UGT1A6 NQO1 CYP1B1
